# Heimler syndrome 1

Organism: Homo sapiens
Source: Rat Genome Database disease ontology annotations
Evidence codes: EXP inferred from experiment; IAGP association of genotype and phenotype

A peroxisomal biogenesis disorder that is characterized by sensorineural hearing loss, generalised enamel hypoplasia of the permanent dentition with normal primary dentition, and nail defects and has material basis in homozygous or compound heterozygous mutations in the PEX1 gene on chromosome 7q21.

Genes annotated directly (4):
- GATAD1 (GATA zinc finger domain containing 1): IAGP from ClinVar PMID:25741868
- PEX6 (peroxisomal biogenesis factor 6): EXP from CTD
- PEX26 (peroxisomal biogenesis factor 26): IAGP from ClinVar PMID:28492532
- PEX1 (peroxisomal biogenesis factor 1): EXP from CTD; IAGP from OMIM; IAGP from ClinVar PMID:10447258; 11 more

Identifier: DOID:0080623
Synonyms: bilateral sensorineural hearing loss, enamel hypoplasia and nail defects; Deafness Enamel Hypoplasia Nail Defects; Hearing Loss, Sensorineural, With Enamel Hypoplasia And Nail Defects; Heimler syndrome; HMLR1; PBD1C
Parent terms: is a autosomal recessive disease; is a peroxisomal biogenesis disorder; is a sensorineural hearing loss; is a amelogenesis imperfecta; is a Malformed Nails
